nuclear polyadenylation-dependent ncRNA catabolic process
Drosophila melanogaster, Gene Ontology annotations

The chemical reactions and pathways occurring in the nucleus and resulting in the breakdown of a noncoding RNA (ncRNA) molecule, initiated by the enzymatic addition of a sequence of adenylyl residues (polyadenylation) at the 3' end the target ncRNA.

Identifier: GO:0071046
Parent terms: is a nuclear RNA surveillance
Aspect: biological process
Evidence codes: ISS sequence or structural similarity

Genes annotated directly (1):
- Trf4-2 (Topoisomerase related function 4-2): involved in, ISS
